Organism: Homo sapiens
Source: Enrichr library HuBMAP ASCTplusB augmented 2022
Set type: marker genes of a cell type
Resource: https://hubmapconsortium.github.io/ccf-asct-reporter/

Genes (101):
- IGLV3-21 (immunoglobulin lambda variable 3-21)
- IGKV1-27 (immunoglobulin kappa variable 1-27)
- CHL1 (cell adhesion molecule L1 like)
- CDK14 (cyclin dependent kinase 14)
- IGLV1-44 (immunoglobulin lambda variable 1-44)
- MS4A1 (membrane spanning 4-domains A1)
- IGLV3-9 (immunoglobulin lambda variable 3-9)
- IGLV3-19 (immunoglobulin lambda variable 3-19)
- IGLV1-47 (immunoglobulin lambda variable 1-47)
- CR2 (complement C3d receptor 2)
- CLEC17A (C-type lectin domain containing 17A)
- IGLV2-11 (immunoglobulin lambda variable 2-11)
- BLNK (B cell linker)
- C12orf42 (chromosome 12 open reading frame 42)
- IGHV3-23 (immunoglobulin heavy variable 3-23)
- IGKV3-11 (immunoglobulin kappa variable 3-11)
- DIRAS1 (DIRAS family GTPase 1)
- TNFRSF13C (TNF receptor superfamily member 13C)
- IGHV4-34 (immunoglobulin heavy variable 4-34)
- LCN10 (lipocalin 10)
- IGKV2D-29 (immunoglobulin kappa variable 2D-29)
- FCRL2 (Fc receptor like 2)
- CD19 (CD19 molecule)
- IGLV4-60 (immunoglobulin lambda variable 4-60)
- IGLV2-23 (immunoglobulin lambda variable 2-23)
- IGHV1-46 (immunoglobulin heavy variable 1-46)
- IGHV6-1 (immunoglobulin heavy variable 6-1)
- SOWAHD (sosondowah ankyrin repeat domain family member D)
- IGHV3-53 (immunoglobulin heavy variable 3-53)
- IGLV7-43 (immunoglobulin lambda variable 7-43)
- IGHV1-18 (immunoglobulin heavy variable 1-18)
- ABCB4 (ATP binding cassette subfamily B member 4)
- KLHL14 (kelch like family member 14)
- IGLV8-61 (immunoglobulin lambda variable 8-61)
- PNOC (prepronociceptin)
- ZNF860 (zinc finger protein 860)
- IGKV1D-8 (immunoglobulin kappa variable 1D-8)
- CD79A (CD79a molecule)
- FCRL1 (Fc receptor like 1)
- IGHV4-39 (immunoglobulin heavy variable 4-39)
- CD27 (CD27 molecule)
- IGHV3-43 (immunoglobulin heavy variable 3-43)
- IGKV2-30 (immunoglobulin kappa variable 2-30)
- IGKV1D-39 (immunoglobulin kappa variable 1D-39)
- CH17-60O17.5
- IGHV5-51 (immunoglobulin heavy variable 5-51)
- TNFRSF17 (TNF receptor superfamily member 17)
- IGHV2-5 (immunoglobulin heavy variable 2-5)
- CD24 (CD24 molecule)
- SPIB (Spi-B transcription factor)
- DENND5B (DENN domain containing 5B)
- FCRLA (Fc receptor like A)
- CD22 (CD22 molecule)
- TLR7 (toll like receptor 7)
- LILRA4 (leukocyte immunoglobulin like receptor A4)
- AC233755.2
- IGHV3-7 (immunoglobulin heavy variable 3-7)
- IGHV4-59 (immunoglobulin heavy variable 4-59)
- IGHM (immunoglobulin heavy constant mu)
- IGKC (immunoglobulin kappa constant)
- FAM177B (family with sequence similarity 177 member B)
- MYO7B (myosin VIIB)
- FCER2 (Fc epsilon receptor II)
- IGLC2 (immunoglobulin lambda constant 2)
- IGLC1 (immunoglobulin lambda constant 1)
- IGHD (immunoglobulin heavy constant delta)
- FCRL5 (Fc receptor like 5)
- IGHV3-33 (immunoglobulin heavy variable 3-33)
- IGLV1-40 (immunoglobulin lambda variable 1-40)
- IGHV3-30 (immunoglobulin heavy variable 3-30)
- IGKV3-20 (immunoglobulin kappa variable 3-20)
- IGLV1-51 (immunoglobulin lambda variable 1-51)
- IGKV1-33 (immunoglobulin kappa variable 1-33)
- IGHV4-61 (immunoglobulin heavy variable 4-61)
- IGKV2-24 (immunoglobulin kappa variable 2-24)
- VPREB3 (V-set pre-B cell surrogate light chain 3)
- IGLV4-69 (immunoglobulin lambda variable 4-69)
- IGLC3 (immunoglobulin lambda constant 3 (Kern-Oz+ marker))
- IGHV3-21 (immunoglobulin heavy variable 3-21)
- GNG7 (G protein subunit gamma 7)
- IGLV7-46 (immunoglobulin lambda variable 7-46)
- IGLV6-57 (immunoglobulin lambda variable 6-57)
- IGLV3-10 (immunoglobulin lambda variable 3-10)
- PRAMENP (PRAME N-terminal like, pseudogene)
- IGHV1-69-2 (immunoglobulin heavy variable 1-69-2)
- IGKV2D-28 (immunoglobulin kappa variable 2D-28)
- IGHV1-2 (immunoglobulin heavy variable 1-2)
- IGLV3-27 (immunoglobulin lambda variable 3-27)
- IGKV1-5 (immunoglobulin kappa variable 1-5)
- IGLV2-14 (immunoglobulin lambda variable 2-14)
- TLR10 (toll like receptor 10)
- IGLV2-5 (immunoglobulin lambda variable 2-5 (pseudogene))
- IGLV9-49 (immunoglobulin lambda variable 9-49)
- TNFRSF13B (TNF receptor superfamily member 13B)
- IGLV2-8 (immunoglobulin lambda variable 2-8)
- IGLV3-1 (immunoglobulin lambda variable 3-1)
- IGLL5 (immunoglobulin lambda like polypeptide 5)
- IGKV3-15 (immunoglobulin kappa variable 3-15)
- IGLV3-25 (immunoglobulin lambda variable 3-25)
- HLA-DOB (major histocompatibility complex, class II, DO beta)
- IGKV4-1 (immunoglobulin kappa variable 4-1)

Gene list: Memory B cell - Spleen
